microRNA: mmu-miR-872-3p
Species: Mus musculus
Database: DIANA-TarBase v9

Targets supported by HITS-CLIP (76):
- Actr2 (actin related protein 2)
- Adnp (activity-dependent neuroprotective protein)
- Afdn (afadin, adherens junction formation factor)
- Agtpbp1 (ATP/GTP binding protein 1)
- Anxa7 (annexin A7)
- Armc5 (armadillo repeat containing 5)
- Arpc2 (actin related protein 2/3 complex, subunit 2)
- Asph (aspartate-beta-hydroxylase)
- Atp2b1 (ATPase, Ca++ transporting, plasma membrane 1)
- Atp6v1c1 (ATPase, H+ transporting, lysosomal V1 subunit C1)
- Cadm1 (cell adhesion molecule 1)
- Calu (calumenin)
- Cbl (Cbl proto-oncogene)
- Ccnf (cyclin F)
- Cnot4 (CCR4-NOT transcription complex, subunit 4)
- Cpeb4 (cytoplasmic polyadenylation element binding protein 4)
- Creb5 (cAMP responsive element binding protein 5)
- Decr1 (2,4-dienoyl CoA reductase 1, mitochondrial)
- Dhx9 (DExH-box helicase 9)
- Dpysl2 (dihydropyrimidinase-like 2)
- Elmo1 (engulfment and cell motility 1)
- Eps15 (EGFR pathway substrate 15)
- Fry (FRY microtubule binding protein)
- Gtf3c2 (general transcription factor IIIC, polypeptide 2, beta)
- Hipk1 (homeodomain interacting protein kinase 1)
- Ino80 (INO80 complex subunit)
- Insig2 (insulin induced gene 2)
- Jag1 (jagged 1)
- Khnyn (KH and NYN domain containing)
- Kpna4 (karyopherin subunit alpha 4)
- Maea (macrophage erythroblast attacher)
- Man2b1 (mannosidase 2, alpha B1)
- Map3k1 (mitogen-activated protein kinase kinase kinase 1)
- Mcm3 (minichromosome maintenance complex component 3)
- Mdfic (MyoD family inhibitor domain containing)
- Mdm4 (MDM4 regulator of p53)
- Mdn1 (midasin AAA ATPase 1)
- Mios (meiosis regulator for oocyte development)
- Mpeg1 (macrophage expressed gene 1)
- Nap1l1 (nucleosome assembly protein 1-like 1)
- Ncoa7 (nuclear receptor coactivator 7)
- P2ry10 (purinergic receptor P2Y, G-protein coupled 10)
- Phf12 (PHD finger protein 12)
- Ppp3cb (protein phosphatase 3, catalytic subunit, beta isoform)
- Pwwp2b (PWWP domain containing 2B)
- Rabgap1 (RAB GTPase activating protein 1)
- Rasa1 (RAS p21 protein activator 1)
- Rbm27 (RNA binding motif protein 27)
- Rnf13 (ring finger protein 13)
- Rora (RAR-related orphan receptor alpha)
- Rps6ka5 (ribosomal protein S6 kinase A5)
- Scaf4 (SR-related CTD-associated factor 4)
- Selenon (selenoprotein N)
- Slc25a3 (solute carrier family 25 (mitochondrial carrier, phosphate carrier), member 3)
- Slc35f6 (solute carrier family 35, member F6)
- Snapc2 (small nuclear RNA activating complex, polypeptide 2)
- Srrm2 (serine/arginine repetitive matrix 2)
- Stam2 (signal transducing adaptor molecule (SH3 domain and ITAM motif) 2)
- Supt16 (SPT16, facilitates chromatin remodeling subunit)
- Tcf12 (transcription factor 12)
- Tcf7l2 (transcription factor 7 like 2, T cell specific, HMG box)
- Tle4 (transducin-like enhancer of split 4)
- Tmem106b (transmembrane protein 106B)
- Tnnc1 (troponin C, cardiac/slow skeletal)
- Topors (topoisomerase I binding, arginine/serine-rich)
- Trpm7 (transient receptor potential cation channel, subfamily M, member 7)
- Tspan4 (tetraspanin 4)
- Ttn (titin)
- Vps8 (VPS8 CORVET complex subunit)
- Wac (WW domain containing adaptor with coiled-coil)
- Yap1 (yes-associated protein 1)
- Ybx1 (Y box protein 1)
- Zbtb33 (zinc finger and BTB domain containing 33)
- Zfp367 (zinc finger protein 367)
- Zfp62 (zinc finger protein 62)
- Zfp638 (zinc finger protein 638)
